Organism: Homo sapiens
Source: Harmonizome dataset GeneRIF Biological Term Annotations
Set type: biological term
Association: gene-biological term associations from literature-supported statements describing functions of genes
Measurement: association by literature curation

Genes (29):
AKR1C3 AQP9 AR CYP11B1 CYP19A1 CYP21A2 FSHR GH1 H6PD IGF1 IL6 INS INSL3 INSR IRS1 IRS2 IRS4 KLK3 LGALS3 MC4R NAMPT PTX3 RETN SDC3 SERPINE1
SORBS1 TNF TNFRSF1B WNT4

Gene set: hyperandrogenism
